Organism: Drosophila melanogaster
Source: FlyBase phenotype annotations (phenotypic class, or the anatomical structure affected)

Genes whose perturbation gives this phenotype (13):
- ac (achaete): ac<3B> PMID:10207068
- noc (no ocelli): noc<2>; noc<TE35B>
- TBPH (TAR DNA-binding protein-43 homolog): TBPH<Δ142> (increased number) PMID:23042786; TBPH<GD6943> (increased number) PMID:23042786; TBPH<Q367X> (increased number) PMID:23042786
- frc (fringe connection): frc<NP0297> PMID:11533661
- mirr (mirror): mirr<g14> PMID:9477320; mirr<e48> PMID:9477320; mirr<B1-12> PMID:9477320
- sna (snail): sna<Sco>
- usdy (unsteady): usdy<1> PMID:8454205
- grunt: grunt<1> PMID:8454205
- fout (fade out): fout<1> PMID:8454205
- grdf: grdf<1> PMID:8454205
- sc (scute): sc<ms> PMID:10207068; sc<ms217> PMID:10207068; sc<M6> PMID:7649474; 16 more
- CtBP (C-terminal Binding Protein): CtBP<87De-10> (adult stage, somatic clone) PMID:18992810; CtBP<87De-10> (adult stage, somatic clone, increased number) PMID:18992810; CtBP<03463> (pharate adult stage, increased number) PMID:18992810
- gro (groucho): gro<E48> PMID:18831969

Phenotype: anterior postalar bristle
Anterior-most of the two postalar bristles.
Identifier: FBbt:00004310
Synonyms: aPA
Parent terms: is a postalar bristle
